tonsillitis
Homo sapiens, Harmonizome dataset DISEASES Text-mining Gene-Disease Association Evidence Scores

An upper respiratory tract disease which involves inflammation of the tonsils resulting from bacterial (Group A streptococcus) and viral (Epstein-Barr virus, adenovirus) infections. Symptoms include a severe sore throat (which may be experienced as referred pain to the ears), painful/difficult swallowing, coughing, headache, myalgia (muscle aches), fever and chills. Tonsillitis is characterized by signs of red, swollen tonsils which may have a purulent exudative coating of white patches (i.e. pus). Swelling of the cheeks and neck may occur. (Human Disease Ontology, DOID_10456)

Set type: disease
Association: gene-disease associations from automated text-mining of biomedical literature
Measurement: association by text-mining

Genes (146):
KSR1, CD79A, HSF4, DEFB113, PDZD11, CRP, PGPEP1, DEFA4, C1GALT1C1, DNPEP, LEAP2, CD4, GALNT2, C1GALT1, HTRA3, CD19, SKA2, APOBEC2, ETV2, RNPEP, CMPK1, TRIM39, ZNF410, NBPF1, FLNA,
EDC3, TLR10, ANPEP, AGAP3, LYZ, LTA, CXCL6, TAF1L, SKA1, TAF8, MAD2L2, PRCP, SPEG, ENPEP, DEFB1, CFP, CD48, IL1A, SLC5A7, CYSLTR2, CLDN14, PREP, RXRB, PDZD4, STPG1,
PSPH, LORICRIN, SOD2, GAN, ENTPD2, HIPK2, EPRS1, HP, HPR, TPI1, TNFRSF18, PER3, NUP153, DPEP1, NCAM1, CXCL5, SHF, TLR1, HSP90AA1, ARF1, TGFB1, TAF1, IL1B, MYBPC1, MASP1,
DPP4, IGLV3-10, PDLIM7, TNFSF13B, CGB7, CGB5, NUTM1, LTA4H, BLOC1S6, TLR9, FRS2, CGB3, CGB8, LY75, IL7R, CD40, TOB1, THEM4, NPEPPS, MASP2, YME1L1, RNGTT, PIGR, IL4, KMT2A,
CRYGD, C5, ASPH, LTC4S, LTF, CYSLTR1, ADGRV1, PLOD1, ALB, KIR3DL2, MID2, CAT, NAA50, CAV2, NT5E, TNF, BRD4, CAMP, SERPING1, SUCLG2, DEFB4A, RDH11, NELFCD, CD68, SIK1,
LAP3, NOVA2, GPX1, CD27, MAP2K3, TLR2, S100A7, CD38, ARL6IP5, CD59, RER1, BIN1, RNASE1, TNFSF4, IRAK1, CD8B, IL2RA, PLG, PRRC2A, WARS1, CD70
